# blood coagulation, common pathway

Organism: Danio rerio
Source: Gene Ontology annotations
Aspect: biological process
Evidence codes: IBA biological aspect of ancestor

A protein activation cascade that contributes to blood coagulation and consists of events leading from the formation of activated Factor Xa by either the intrinsic or extrinsic pathway, to the formation of active thrombin, the cleavage of fibrinogen by thrombin, and the formation of cleaved fibrin into a stable multimeric, cross-linked complex.

Genes annotated directly (1):
- fga (fibrinogen alpha chain): involved in, IBA

Identifier: GO:0072377
Parent terms: is a protein activation cascade; part of blood coagulation, fibrin clot formation
